Organism: Homo sapiens
Source: GTRD 20.06 (part 3 of 3)
Method: at least one ChIP-seq meta-cluster of the factor in the promoter, -1000 to +100 bp from the transcription start site

Bound genes, continued:
PAPOLA, PAPSS1, PARAIL, PARD6B, PARG, PARGP1, PARK7, PARL, PARM1, PARN, PARP12, PARP16, PARP9, PART1, PARVA, PATJ, PATL1, PATL1-DT, PATZ1, PAWR, PAX5, PAX6, PAXBP1, PAXIP1, PBK,
PBRM1, PBX3, PC, PCAT19, PCAT5, PCBD2, PCBP1, PCBP1-AS1, PCBP2, PCBP4, PCCB, PCDH1, PCF11, PCGF1, PCGF6, PCID2, PCLAF, PCLO, PCM1, PCMT1, PCMTD1, PCMTD2, PCNP, PCNT, PCNX1,
PCNX2, PCNX3, PCNX4, PCNX4-DT, PCSK5, PCSK7, PCSK9, PCYT1A, PDAP1, PDCD11, PDCD2L, PDCD5, PDCD6, PDCD6IP, PDCD6IPP2, PDCL, PDCL3, PDE11A, PDE1B, PDE4B, PDE4D, PDE6D, PDE7A, PDE8A, PDE9A,
PDGFB, PDGFRB, PDHA1, PDHX, PDIA5, PDK2, PDPR2P, PDRG1, PDS5A, PDSS1, PDSS2, PDXDC1, PDXK, PDZD11, PDZD2, PEAK1, PEBP4, PEDS1, PEDS1-UBE2V1, PEG10, PELI2, PELI3, PELP1, PELP1-DT, PEMT,
PER2, PERM1, PERP, PES1, PET100, PET117, PEX1, PEX10, PEX11A, PEX11B, PEX12, PEX13, PEX14, PEX2, PEX26, PEX3, PEX5, PF4, PFAS, PFDN1, PFDN4, PFDN6, PFKM, PFN2, PGAM1,
PGAM5, PGBD1, PGBD4, PGD, PGLS-DT, PGLYRP2, PGM3, PGPEP1, PGRMC2, PGS1, PHACTR4, PHAF1, PHAX, PHB1, PHB2, PHC1, PHC3, PHEX-AS1, PHF12, PHF13, PHF14, PHF20, PHF21A, PHF23, PHF3,
PHF5A, PHF7, PHF8, PHGDH, PHIP, PHKA1, PHKB, PHLDA1, PHLPP2, PHTF2, PIAS3, PICART1, PIDD1, PIERCE1, PIERCE2, PIGB, PIGBOS1, PIGC, PIGF, PIGG, PIGH, PIGK, PIGL, PIGN, PIGO,
PIGP, PIGQ, PIGT, PIGU, PIH1D1, PIH1D2, PIK3AP1, PIK3CA, PIK3IP1, PIK3R1, PIK3R2, PIK3R3, PIKFYVE, PIM1, PIM3, PINX1, PIP4K2A, PIP4P2, PIP5K1B, PIPOX, PISD, PITHD1, PITPNA, PITPNA-AS1, PITPNB,
PITPNC1, PITX1, PITX1-AS1, PIWIL1, PIWIL4, PJVK, PKD2, PKD2L2, PKHD1L1, PKIA, PKIB, PKM, PKMYT1, PKN2, PKP1, PKP2, PLA2G12A, PLA2G15, PLA2G4C, PLA2G6, PLAA, PLAAT3, PLAAT4, PLAC8, PLAGL2,
PLAT, PLBD1-AS1, PLCB2, PLCB4, PLD1, PLEKHA1, PLEKHA5, PLEKHA6, PLEKHA8, PLEKHA8P1, PLEKHB2, PLEKHF2, PLEKHG2, PLEKHG5, PLEKHG7, PLEKHJ1, PLEKHM3, PLGRKT, PLK1, PLK2, PLK4, PLOD2, PLOD3, PLPP5, PLPPR1,
PLS1, PLXDC1, PLXNA2, PM20D2, PMAIP1, PMEL, PMEPA1, PMPCB, PMS1, PMS2P3, PNKD, PNLIPRP1, PNMT, PNN, PNO1, PNPLA6, PNPLA8, PNPT1, POC1A, PODXL2, POFUT1, POFUT2, POFUT3, POFUT4, POGK,
POGLUT2, POGLUT3, POGZ, POLA1, POLA2, POLD1, POLD3, POLD4, POLDIP2, POLDIP3, POLE, POLE2, POLE3, POLE4, POLG, POLG-DT, POLH, POLI, POLK, POLM, POLR1A, POLR1B, POLR1C, POLR1F, POLR1H,
POLR1HASP, POLR2B, POLR2E, POLR2I, POLR2J3-UPK3BL2, POLR2J4, POLR2K, POLR2L, POLR2M, POLR3A, POLR3B, POLR3C, POLR3E, POLR3F, POLR3K, POLRMT, POM121, POM121C, POM121L2, POMGNT2, POMK, POMP, POMT1, POMT2, POP4,
POP7, POR, POSTN, POT1, POU2F1, POU2F3, POU4F1, PPA2, PPARD, PPARG, PPBPP2, PPCDC, PPCS, PPDPFL, PPFIA2-AS2, PPFIA3, PPFIBP2, PPHLN1, PPIA, PPIB, PPIC, PPIG, PPIH, PPIL2, PPIL3,
PPIL4, PPIP5K2, PPM1H, PPM1L, PPME1, PPP1CA, PPP1CB, PPP1CC, PPP1R10, PPP1R11, PPP1R12A, PPP1R12C, PPP1R14B, PPP1R14B-AS1, PPP1R15B, PPP1R21, PPP1R37, PPP1R3B, PPP1R3C, PPP1R3D, PPP1R8, PPP1R9A, PPP1R9B, PPP2CA, PPP2CB,
PPP2R1A, PPP2R1B, PPP2R3B, PPP2R3C, PPP2R5B, PPP2R5D, PPP3CB, PPP3CB-AS1, PPP3R1, PPP4R1, PPP4R3A, PPP4R3B, PPP4R3B-DT, PPP5C, PPP5D1P, PPP6C, PPP6R1, PPP6R3, PPRC1, PPWD1, PRAF2, PRANCR, PRC1, PRCC, PRDM1,
PRDM10, PRDM10-DT, PRDM2, PRDM4, PRDX2, PRDX5, PREB, PRELID3A, PRELID3B, PREP, PREPL, PREX2, PRICKLE1, PRIM1, PRIM2, PRKAA1, PRKAB1, PRKAB2, PRKAG2, PRKAR1A, PRKAR2A, PRKAR2A-AS1, PRKAR2B, PRKCA, PRKCD,
PRKCE, PRKCH, PRKCI, PRKCZ, PRKDC, PRKN, PRKRIP1, PRLR, PRMT2, PRMT6, PRMT7, PRMT8, PRMT9, PRNP, PROM2, PRORP, PRORSD1P, PRP4K, PRPF18, PRPF19, PRPF3, PRPF31, PRPF38B, PRPF39, PRPF39-DT,
PRPF4, PRPF40A, PRPF40B, PRPF6, PRPF8, PRPSAP1, PRR12, PRR13, PRR14L, PRR16, PRR5L, PRR7, PRRC2B, PRRC2C, PRRG2, PRRG4, PRRT1B, PRRT3, PRRT3-AS1, PRSS23, PRUNE1, PSCA, PSD4, PSEN2, PSENEN,
PSG8-AS1, PSIP1, PSMA1, PSMA2, PSMA3, PSMA4, PSMA6, PSMA7, PSMB1, PSMB3, PSMB6, PSMB7, PSMC1, PSMC2, PSMC2P2, PSMC3, PSMC4, PSMC6, PSMD1, PSMD11, PSMD12, PSMD13, PSMD14, PSMD14-DT, PSMD2,
PSMD3, PSMD4, PSMD6, PSMD7, PSMD7-DT, PSMD8, PSMD9, PSME2, PSME3, PSMF1, PSMG3, PSMG3-AS1, PSPC1, PSPH, PSTK, PTBP2, PTBP3, PTCD1, PTCD3, PTCH1, PTDSS2, PTEN, PTENP1, PTGER4, PTGES2,
PTGES2-DT, PTGES3L, PTGES3L-AARSD1, PTGFRN, PTGR1, PTGR2, PTGR3, PTGS2, PTHLH, PTK2, PTK2B, PTMA, PTMS, PTPN11, PTPN14, PTPN2, PTPN21, PTPN23, PTPN23-DT, PTPN3, PTPN4, PTPN9, PTPRB, PTPRF, PTPRG,
PTPRK, PTPRM, PTPRR, PTRHD1, PTTG1IP, PUM1, PUM2, PUM3, PURA, PURB, PUS10, PUS3, PUSL1, PVT1, PWP1, PXK, PXMP2, PXN-AS1, PXT1, PXYLP1, PYGB, PYGL, PYGO2, PYM1, PYROXD2,
PYURF, QDPR, QRICH1, QSOX1, QTRT2, R3HCC1, R3HCC1L, R3HDM2, R3HDM2-DT, RAB10, RAB11FIP4, RAB12, RAB14, RAB18, RAB1A, RAB1B, RAB20, RAB23, RAB26, RAB27A, RAB27B, RAB2A, RAB2B, RAB30, RAB30-DT,
RAB31, RAB35, RAB35-AS1, RAB3C, RAB3GAP1, RAB3GAP2, RAB5B, RAB5IF, RAB6A, RABGEF1, RABGGTA, RABGGTB, RABL3, RABL6, RAC1, RACGAP1, RAD1, RAD17, RAD18, RAD21, RAD23A, RAD23B, RAD50, RAD51, RAD51-AS1,
RAD51AP1, RAD51B, RAD51D, RAD52, RAD9A, RAD9B, RAE1, RAET1E-AS1, RAET1K, RAET1L, RAF1, RAG1, RAI1, RALA, RALBP1, RALGAPB, RAMAC, RAN, RANBP1, RANBP2, RANBP3, RANBP3-DT, RANBP6, RANGAP1, RAP1B,
RAP1GAP2-AS1, RAP2A, RAP2B, RAPGEF1, RAPGEF4, RAPH1, RARS1, RASGEF1B, RASGEF1C, RASGRP2, RASIP1, RASL10B, RASSF6, RAVER1, RB1CC1, RBAK, RBAK-RBAKDN, RBBP4, RBBP5, RBBP8, RBBP8NL, RBBP9, RBCK1, RBFA, RBFOX1,
RBFOX2, RBIS, RBKS, RBL1, RBL2, RBM12, RBM14, RBM14-RBM4, RBM15, RBM15B, RBM17, RBM18, RBM19, RBM20, RBM22, RBM25, RBM26, RBM26-AS1, RBM28, RBM34, RBM38, RBM39, RBM4, RBM42, RBM43,
RBM45, RBM47, RBM48, RBM4B, RBM5, RBM7, RBM8A, RBMS3, RBMS3-AS3, RBMX2, RBMX2P1, RBPJ, RBSN, RBX1, RC3H2, RCBTB1, RCBTB2, RCC1, RCC1L, RCC2, RCCD1, RCE1, RCHY1, RCN1, RCOR2,
RCOR3, RDH10, RDH13, RDH14, RDM1, RDM1P5, RDX, RECQL5, REEP5, REG4, RELA, RELN, REPS1, RER1, RERE, RESF1, RETREG2, RETSAT, REXO1, REXO2, REXO4, REXO5, RF02164, RFC1, RFC3,
RFESD, RFFL, RFK, RFT1, RFX2, RFX4, RFX7, RFXANK, RGL1, RGL2, RGMB, RGMB-AS1, RGS14, RGS17, RGS5, RGS7, RHBDD1, RHCE, RHOA, RHOBTB3, RHOD, RHOF, RHOG, RHOH, RHOQ,
RHOT1, RHOT2, RHPN2, RIBC1, RIC3, RIC3-DT, RIC8A, RIC8B, RICTOR, RIF1, RIGI, RIMS1, RIN2, RINT1, RIOK2, RIOX2, RIPK1, RIPK2, RIPOR2, RLF, RMDN2, RMDN3, RMI1, RMND1, RMND5B,
RMP24, RMP64, RMRP, RN7SKP114, RN7SKP175, RN7SKP283, RN7SKP68, RN7SKP92, RN7SL1, RN7SL127P, RN7SL144P, RN7SL309P, RN7SL346P, RN7SL521P, RN7SL526P, RN7SL596P, RN7SL688P, RN7SL832P, RNA5SP155, RNA5SP162, RNA5SP21, RNA5SP371, RNA5SP442, RNA5SP458, RNA5SP512,
RNASE11, RNASE4, RNASEH2A, RNASEH2C, RND3, RNF10, RNF103, RNF103-CHMP3, RNF111, RNF113A, RNF115, RNF121, RNF123, RNF126, RNF130, RNF135, RNF14, RNF144B, RNF145, RNF150, RNF167, RNF185, RNF19A, RNF207, RNF213-AS1,
RNF215, RNF216, RNF216P1, RNF224, RNF24, RNF31, RNF32, RNF38, RNF40, RNF43, RNF44, RNF6, RNF8, RNFT2, RNGTT, RNH1, RNMT, RNPEP, RNPS1, RNU1-142P, RNU11, RNU2-19P, RNU2-5P, RNU2-63P, RNU4-12P,
RNU4-2, RNU4-75P, RNU4-86P, RNU5A-1, RNU5B-1, RNU6-1008P, RNU6-1040P, RNU6-1047P, RNU6-1144P, RNU6-1276P, RNU6-1336P, RNU6-2, RNU6-362P, RNU6-40P, RNU6-563P, RNU6-652P, RNU6-673P, RNU6-7, RNU6-784P, RNU6-8, RNU6-800P, RNU6-806P, RNU6-864P, RNU6-923P, RNU6-92P,
RNU6-952P, RNU6-999P, RNU6ATAC, RNU6ATAC42P, RNU7-116P, RNU7-134P, RNU7-159P, RNU7-27P, RNU7-57P, RNU7-65P, RNVU1-15, RNVU1-19, RNVU1-6, RNY1, RNY3, RNY3P2, RO60, ROBO1, ROBO3, ROCK1P1, ROCK2, ROM1, RORA-AS1, RORC, ROS1,
RP1, RPA1, RPA2, RPAIN, RPAP1, RPAP3, RPE, RPGRIP1, RPGRIP1L, RPIA, RPL11, RPL13A, RPL14, RPL15, RPL17, RPL17-C18orf32, RPL17P6, RPL18, RPL18A, RPL19, RPL19P14, RPL21P1, RPL21P116, RPL21P40, RPL22,
RPL22L1, RPL23, RPL23A, RPL23AP66, RPL23AP79, RPL24, RPL24P8, RPL26, RPL26L1, RPL26L1-AS1, RPL27, RPL29, RPL3, RPL30, RPL31, RPL32, RPL32P3, RPL32P30, RPL34, RPL34-DT, RPL34P29, RPL35A, RPL36, RPL36AP21, RPL37,
RPL38, RPL4, RPL5, RPL6, RPL7, RPL7A, RPL7AP26, RPL7AP47, RPL7L1, RPL7P30, RPL8, RPL9, RPLP0, RPLP2, RPN1, RPP14, RPP30, RPP38, RPP38-DT, RPRD1B, RPRD2, RPS10, RPS10-NUDT3, RPS10P8, RPS11,
RPS12, RPS13, RPS14, RPS15, RPS15A, RPS16, RPS17, RPS17P6, RPS18, RPS19, RPS20, RPS21, RPS21-DT, RPS23P8, RPS24P12, RPS25, RPS26, RPS27A, RPS28, RPS29, RPS3, RPS3A, RPS4Y1, RPS5, RPS6KA4,
RPS6KB1, RPS6KB2, RPS6KL1, RPS7, RPS8, RPSAP31, RPTOR, RPUSD3, RRAGA, RRAGC-DT, RRM1, RRM2B, RRP1, RRP12, RRP15, RRP1B, RRP7A, RRP7BP, RRP8, RRS1, RRS1-DT, RSAD1, RSBN1, RSF1, RSL24D1,
RSRC2, RSRP1, RTCA, RTCB, RTEL1, RTF2, RTL10, RTL8B, RTN1, RTN3, RTRAF, RTTN, RUFY1, RUFY2, RUFY3, RUNDC1, RUNDC3B, RUSC2, RUSF1, RUSF1-DT, RUVBL1, RUVBL2, RWDD1, RWDD2B, RWDD4,
RXFP4, RXRA, RXRB, RXYLT1, RYK, S100A10, S100A11, S100PBP, SAAL1, SAC3D1, SACK1D, SACM1L, SAE1, SAFB, SAFB2, SALL4, SAMD11, SAMD12, SAMD14, SAMD4B, SAMD5, SANBR, SAP30, SAP30-DT, SAP30BP,
SAPCD2, SAR1B, SARM1, SARS1, SART1, SART3, SASS6, SATB1, SATB2, SAV1, SAXO1, SAXO2, SAYSD1, SBDS, SBDSP1, SBNO1, SBNO1-AS1, SC5D, SCAANT1, SCAF1, SCAF11, SCAF4, SCAF8, SCAMP1, SCAMP1-AS1,
SCAMP4, SCAMP5, SCAND1, SCAND3, SCAND3-AS1, SCAP, SCAPER, SCARB1, SCARNA2, SCAT8, SCD, SCFD2, SCG3, SCGB1D2, SCGB2A1, SCGB2B2, SCGN, SCLT1, SCMH1, SCML1, SCN3B, SCN4B, SCN8A, SCNN1D, SCO1,
SCOC, SCP2, SCRIB, SCUBE2, SCYL1, SCYL3, SDAD1, SDCBP2-AS1, SDE2, SDF2, SDHA, SDHAF3, SDHAP1, SDHAP2, SDHAP4, SDHB, SDHC, SDHD, SDK1, SDR39U1, SEC11A, SEC13, SEC1P, SEC22A, SEC22B,
SEC22C, SEC23IP, SEC24B, SEC24C, SEC31A, SEC61A1, SEC61B, SEC61G, SEC61G-DT, SEC62, SECISBP2L, SEH1L, SEL1L2, SELENBP1, SELENOH, SELENOI, SELENOP, SEM1, SEMA3C, SEMA3E, SEMA3F, SEMA4A, SEMA4B, SEMA5B, SEMA6A,
SENP1, SENP3, SENP5, SENP6, SENP7, SENP8, SEPHS1, SEPSECS, SEPTIN1, SEPTIN11, SEPTIN2, SEPTIN7P13, SEPTIN9, SERAC1, SERBP1, SERHL2, SERP1, SERPINB6, SERTAD2, SERTAD3, SERTAD3-AS1, SERTAD4, SESN2, SET, SETD1A,
SETD1B, SETD3, SETD4, SETD5, SETDB1, SETMAR, SEZ6, SF1, SF3A2, SF3A3, SF3B1, SF3B2, SF3B3, SF3B5, SF3B6, SFI1, SFSWAP, SFT2D1, SGCE, SGK1, SGK3, SGMS2, SGO2, SGPL1, SGPP2,
SGSM2, SH2B1, SH2D6, SH3BGR, SH3BP5, SH3D19, SH3GL1, SH3GL2, SH3RF1, SH3TC1, SH3YL1, SHANK2, SHARPIN, SHC1, SHC4, SHLD1, SHLD3, SHPRH, SHROOM1, SHROOM3, SI, SIAE, SIDT2, SIK2, SIKE1,
SIL1, SIM2, SINHCAF, SIPA1, SIPA1L1-AS1, SIPA1L3, SIRAL2, SIRPA, SIRT2, SIRT3, SIRT4, SIRT6, SIX5, SKA1, SKA3, SKAP2, SKI, SKIC2, SKIC3, SKIC8, SKP2, SLAIN2, SLC10A4, SLC10A7, SLC11A2,
SLC12A1, SLC12A9, SLC13A3, SLC16A7, SLC17A4, SLC18A1, SLC19A1, SLC19A2, SLC1A1, SLC1A4, SLC20A2, SLC22A10, SLC22A11, SLC22A23, SLC22A24, SLC23A2, SLC24A1, SLC24A4, SLC25A11, SLC25A12, SLC25A15, SLC25A16, SLC25A19, SLC25A28, SLC25A32,
SLC25A37, SLC25A39, SLC25A4, SLC25A40, SLC25A45, SLC25A51, SLC25A53, SLC25A6, SLC27A4, SLC29A2, SLC2A1, SLC2A5, SLC2A9-AS1, SLC30A1, SLC30A10, SLC30A5, SLC30A6, SLC30A6-DT, SLC30A7, SLC31A1, SLC33A1, SLC33A2, SLC35A3, SLC35A5, SLC35B1,
SLC35B2, SLC35B4, SLC35C1, SLC35D2, SLC35D4, SLC35E1, SLC35F5, SLC36A1, SLC36A4, SLC37A1, SLC37A3, SLC37A4, SLC38A10, SLC38A11, SLC38A4-AS1, SLC39A14, SLC39A3, SLC39A6, SLC39A7, SLC39A8, SLC39A9, SLC3A2, SLC43A2, SLC44A1, SLC44A2,
SLC45A3, SLC45A4, SLC48A1, SLC49A4, SLC4A10, SLC4A1AP, SLC4A2, SLC4A4, SLC4A7, SLC5A3, SLC5A6, SLC60A1, SLC60A2, SLC60A2-DT, SLC66A2, SLC66A3, SLC6A11, SLC6A17, SLC6A6, SLC7A6OS, SLC7A7, SLC9A1, SLC9A6, SLC9B1, SLC9B2,
SLC9D1, SLCO4A1, SLCO5A1, SLCO5A1-AS1, SLEAR, SLFN5, SLIT1, SLMAP, SLTM, SLX4, SLX4IP, SLX9, SMAD1, SMAD3, SMAD3-AS1, SMAD4, SMAD5, SMAD6, SMAD7, SMAGP, SMAP1, SMARCAL1, SMARCC1, SMARCD1, SMARCD2,
SMARCD3, SMARCE1, SMC1A, SMC2, SMC3, SMC4, SMCO4, SMCR8, SMG1P1, SMG1P3, SMG5, SMG6, SMG7, SMG7-AS1, SMG8, SMG9, SMIM12, SMIM13, SMIM14, SMIM14-DT, SMIM2-AS1, SMIM26, SMIM28, SMIM29, SMIM30,
SMIM31, SMKR1, SMOC2, SMOX, SMPD3, SMPD4, SMPD4BP, SMU1, SMUG1, SMYD4, SNAI2, SNAP23, SNAPC3, SNAPC4, SNAPC5, SNAPIN, SNCA, SNF8, SNHG1, SNHG10, SNHG11, SNHG12, SNHG16, SNHG17, SNHG21,
SNHG26, SNHG29, SNHG3, SNHG7, SNHG8, SNIP1, SNORA13, SNORA14B, SNORA16A, SNORA21, SNORA24, SNORA60, SNORC, SNORD101, SNORD114-1, SNORD114-18, SNORD118, SNORD12C, SNORD13, SNORD15A, SNORD19, SNORD25, SNORD26, SNORD27, SNORD42B,
SNORD43, SNORD45C, SNORD46, SNORD54, SNORD55, SNORD58B, SNORD84, SNRNP200, SNRNP25, SNRNP27, SNRNP35, SNRNP40, SNRNP70, SNRPA1, SNRPA1-DT, SNRPB, SNRPB2, SNRPC, SNRPD1, SNRPD3, SNRPE, SNRPG, SNRPGP16, SNU13, SNX1,
SNX11, SNX12, SNX15, SNX17, SNX18, SNX19, SNX24, SNX25, SNX25P1, SNX27, SNX29, SNX30, SNX30-DT, SNX32, SNX33, SNX5, SNX8, SNX9, SOCS2, SOCS3, SOCS3-DT, SOCS4, SOD2, SON, SORBS2,
SOS1, SOWAHA, SOWAHB, SOX2-OT, SOX6, SOX9-AS1, SP110, SP3, SP6, SPA17, SPACA5, SPACA9, SPAG1, SPAG7, SPAG9, SPAM1, SPAST, SPATA1, SPATA20, SPATA4, SPATA41, SPATA6L, SPATS2, SPCS2, SPDEF,
SPDL1, SPECC1L, SPEF2, SPEN, SPG11, SPG21, SPHK2, SPIDR, SPIN3, SPINDOC, SPINT3, SPNS1, SPOCK1, SPOCK3, SPOP, SPOPL, SPPL2A, SPPL2B, SPRED1, SPRED2, SPRED3, SPRING1, SPRTN, SPRY1, SPRYD4,
SPRYD7, SPTBN1, SPTLC1, SQLE, SQLE-DT, SQSTM1, SRA1, SRBD1, SRC, SRCAP, SRCIN1, SREBF1, SREK1IP1, SRFBP1, SRGAP1, SRI, SRP19, SRP54, SRP68, SRP72P2, SRPK1, SRPRB, SRRD, SRRM1, SRRM2,
SRRM2-AS1, SRRM3, SRRM4, SRRM5, SRRT, SRSF1, SRSF10, SRSF11, SRSF2, SRSF5, SRSF7, SRSF8, SRXN1, SS18L1, SS18L2, SSBP1, SSBP2, SSH1, SSH2, SSH3, SSNA1, SSR3, SSR4P1, SSRP1, SSTR5,
SSTR5-AS1, SSU72, SSU72-AS1, ST13, ST18-AS3, ST20, ST20-MTHFS, ST3GAL1, ST3GAL6, ST6GAL2, ST6GALNAC4, ST7-OT4, ST7L, ST8SIA1, ST8SIA2, ST8SIA3, ST8SIA6-AS1, STAG1-DT, STAG3L5P, STAM, STAM-DT, STAM2, STAP1, STARD10, STARD3,
STARD6, STARD7, STAT1, STAT2, STAT3, STAT6, STAU1, STAU2, STEAP1, STEAP2, STEAP2-AS1, STEAP4, STEEP1, STIM2, STIM2-AS1, STIMATE, STIMATE-MUSTN1, STIP1, STK10, STK17A, STK24, STK25, STK3, STK32B, STK32C,
STKLD1, STMN3, STMP1, STOML1, STOML2, STOX1, STOX2, STPG2, STRADA, STRADB, STT3A, STT3A-AS1, STT3B, STUB1, STUB1-DT, STX16, STX16-NPEPL1, STX18, STX18-AS1, STX19, STX3, STX8, STXBP5-AS1, STYK1, STYXL1,
SUB1, SUCLA2, SUCLA2-AS1, SUCLG1, SUGCT, SUGT1, SUGT1-DT, SUGT1P3, SUGT1P4-STRA6LP, SUGT1P4-STRA6LP-CCDC180, SULT4A1, SUMF2, SUMO2P19, SUN1, SUPT3H, SUPT5H, SUPT6H, SUPT7L, SUPV3L1, SURF4, SUSD1, SUSD5, SUSD6, SUZ12, SV2B,
SVBP, SVIL-AS1, SVOP, SWAP70, SWI5, SWT1, SYBU, SYDE2, SYK, SYMPK, SYNCRIP, SYNE1, SYNE2, SYNE4, SYNGR2, SYNGR4, SYNJ2, SYNJ2BP, SYNJ2BP-COX16, SYNM, SYNRG, SYPL1, SYT7, SYTL1, SYTL5,
SYVN1, SZRD1, TAAR1, TAAR5, TAB1, TAB3, TACC1, TACC2, TACC3, TACO1, TACR1-AS1, TADA1, TADA2A, TAF1, TAF11, TAF13, TAF1C, TAF1D, TAF2, TAF3, TAF4, TAF5, TAF5L, TAF6, TAF7,
TAF8, TAF9, TAFA2, TAFA5, TAFAZZIN, TAMM41, TAOK3, TAP2, TAPBP, TAPT1, TAPT1-AS1, TARBP2, TARS1, TARS2, TARS3, TAS1R1, TASOR, TASOR2, TASP1, TATDN1, TATDN3, TAX1BP1-AS1, TAX1BP3, TBC1D12, TBC1D13,
TBC1D14, TBC1D15, TBC1D19, TBC1D21, TBC1D23, TBC1D2B, TBC1D30, TBC1D31, TBC1D32, TBC1D3H, TBC1D4, TBC1D5, TBC1D8, TBC1D9B, TBCB, TBCCD1, TBCD, TBCK, TBL1X, TBL3, TBP, TBPL1, TBR1, TBX1, TBX2,
TBXAS1, TC2N, TCEA1, TCEA2, TCEA3, TCEANC, TCF12, TCF24, TCHP, TCP1, TCP11L1, TCP11L2, TCTA, TCTN1, TCTN3, TDP1, TDP2, TDRD1, TDRD3, TDRD7, TEAD4, TEFM, TELO2, TEN1-CDK3, TENM3,
TENT4A, TERF2, TES, TESC, TET2, TEX2, TEX26, TEX261, TEX30, TEX36, TEX38, TEX9, TFAM, TFAP2A, TFAP2C, TFAP4, TFF1, TFF3, TFG, TFIP11, TFIP11-DT, TFPT, TFRC, TGDS, TGFA,
TGFB2, TGFBR2, TGIF1, TGS1, THADA, THAP12, THAP12P3, THAP4, THAP5, THAP6, THAP7, THAP7-AS1, THAP8, THBS1, THEM4, THEM6, THEMIS, THOC1, THOC3, THOC5, THOC7, THOP1, THRAP3, THRB, THSD4,
THUMPD1, THUMPD3-AS1, TIA1, TIAM1, TIAM1-AS1, TICRR, TIGD1, TIGD2, TIGD3, TIGD5, TIGD6, TIGD7, TIMELESS, TIMM10, TIMM13, TIMM21, TIMM22, TIMM23, TIMM23B, TIMM44, TIMM50, TIMM8B, TIMM9, TIMMDC1, TIPARP,
TIRAP, TJAP1, TJP1, TJP2, TJP3, TK2, TKFC, TLCD1, TLCD2, TLCD3B, TLCD4, TLCD4-RWDD3, TLCD5, TLE1, TLE1-DT, TLE4, TLE5, TLN1, TLN2, TLNRD1, TLR3, TM2D3, TM4SF19-AS1, TM7SF2, TM9SF2,
TM9SF3, TMA16, TMBIM4, TMC1, TMC4, TMC5, TMCC1, TMED10, TMED2, TMED3, TMED4, TMED5, TMED9, TMEM101, TMEM102, TMEM105, TMEM106B, TMEM106C, TMEM11, TMEM11-DT, TMEM115, TMEM116, TMEM121B, TMEM123, TMEM127,
TMEM129, TMEM131L, TMEM132E, TMEM132E-DT, TMEM134, TMEM135, TMEM138, TMEM143, TMEM147, TMEM147-AS1, TMEM150A, TMEM161B, TMEM161B-DT, TMEM165, TMEM167B, TMEM167B-DT, TMEM168, TMEM170A, TMEM175, TMEM178B, TMEM179, TMEM18, TMEM18-DT, TMEM183A, TMEM185A,
TMEM186, TMEM191A, TMEM200B, TMEM201, TMEM203, TMEM204, TMEM208, TMEM209, TMEM210, TMEM214, TMEM216, TMEM222, TMEM229A, TMEM230, TMEM237, TMEM238L, TMEM242, TMEM245, TMEM248, TMEM25, TMEM250, TMEM253, TMEM254, TMEM259, TMEM260,
TMEM263, TMEM263-DT, TMEM267, TMEM268, TMEM30A-DT, TMEM39A, TMEM39B, TMEM41A, TMEM42, TMEM43, TMEM44, TMEM45B, TMEM50A, TMEM50B, TMEM54, TMEM60, TMEM63B, TMEM65, TMEM67, TMEM68, TMEM69, TMEM70, TMEM79, TMEM80, TMEM86A,
TMEM87A, TMEM87B, TMEM97, TMEM9B, TMF1, TMOD1, TMPO, TMPRSS11F, TMPRSS3, TMSB10, TMSB4Y, TMT1A, TMTC1, TMTC2, TMTC3, TMUB1, TMX3, TNFAIP1, TNFAIP2, TNFAIP8, TNFRSF11B, TNFRSF21, TNIK, TNIP1, TNKS2,
TNKS2-DT, TNNT2, TNPO1, TNPO3, TNRC18, TNRC6C, TOB1, TOB1-AS1, TOB2, TOLLIP, TOM1L1, TOMM20, TOMM22, TOMM40, TOMM5, TOMM6, TOMM7, TOP2A, TOP3A, TOP3B, TOP6BL, TOR1A, TOR1AIP1, TOX, TOX-DT,
TOX4, TP53, TP53BP2, TP53I13, TP53INP2, TPD52, TPD52L1, TPD52L2, TPGS2, TPI1P2, TPK1, TPM1, TPM4, TPPP, TPST1, TPT1, TPX2, TRA2B, TRABD, TRABD2B, TRAF4, TRAF6, TRAJ38, TRAK2, TRAM1,
TRAPPC11, TRAPPC12, TRAPPC13, TRAPPC14, TRAPPC2, TRAPPC2B, TRAPPC3, TRAPPC4, TRAPPC5, TRAPPC6B, TRAPPC8, TRAPPC9, TRD-AS1, TRDMT1, TRERF1, TREX1, TRGC1, TRGV1, TRGV5P, TRGV9, TRIAP1, TRIB1, TRIB2, TRIB3, TRIDDENT,
TRIM13, TRIM23, TRIM24, TRIM26, TRIM27, TRIM29, TRIM3, TRIM33, TRIM35, TRIM36, TRIM37, TRIM39, TRIM4, TRIM41, TRIM46, TRIM47, TRIM52, TRIM56, TRIM59, TRIM59-IFT80, TRIM7, TRIP11, TRIP12, TRIP13, TRIP4,
TRIP6, TRIR, TRIT1, TRMO, TRMT1, TRMT10A, TRMT10C, TRMT112, TRMT13, TRMT1L, TRMT2A, TRMT44, TRMT61A, TRMT61B, TRMU, TRNAU1AP, TRPC4AP, TRPC6P5, TRPM3, TRPM4, TRPM7, TRPM8, TRPT1, TRPV6, TRUB1,
TRUB2, TSACC, TSC1, TSC2, TSC22D1, TSC22D2, TSEN15, TSEN2, TSEN54, TSFM, TSKU, TSKU-AS1, TSLIG1, TSLIG2, TSLIG3B, TSN, TSPAN1, TSPAN10, TSPAN12, TSPAN13, TSPAN17, TSPAN19, TSPAN3, TSPAN4, TSPAN8,
TSPAN9, TSPEAR, TSPEAR-AS1, TSPOAP1-AS1, TSR1, TSR3, TSSC2, TSSC4, TSTD3, TTBK1, TTC12, TTC14, TTC14-DT, TTC19, TTC23, TTC27, TTC28-AS1, TTC3, TTC32, TTC33, TTC36-AS1, TTC39A, TTC39C, TTC4, TTC5,
TTC6, TTC7B-AS2, TTC8, TTI1, TTI2, TTK, TTLL1, TTLL12, TTLL4, TTLL5, TTPAL, TTR, TUBA1B, TUBAP10, TUBAP11, TUBB2A, TUBB4B, TUBD1, TUBE1, TUBGCP3, TUBGCP6, TUFM, TUFT1, TUSC1, TUSC2,
TUT1, TUT7, TVP23B, TWF1, TXK, TXLNG, TXNDC9, TXNL1, TXNL4A, TXNL4B, TXNRD1, TXNRD2, TYMS, TYW2, TYW3, TYW5, TZMP1, U2AF1, U2AF1L4, U2AF2, U2SURP, U2SURP-AS1, UBA2, UBA52, UBA6,
UBA6-DT, UBAC1, UBAC2, UBAC2-AS1, UBALD2, UBAP2, UBAP2L, UBB, UBC, UBE2B, UBE2D1, UBE2D2, UBE2D3, UBE2D4, UBE2E1, UBE2E2, UBE2E2-DT, UBE2E3, UBE2F, UBE2F-SCLY, UBE2G1, UBE2G2, UBE2H, UBE2J1, UBE2J2,
UBE2K, UBE2M, UBE2N, UBE2O, UBE2Q1, UBE2Q2P2, UBE2R2, UBE2S, UBE2V1, UBE2V1P10, UBE3A, UBE3B, UBE3D, UBE4A, UBFD1, UBIAD1, UBL3, UBL7, UBL7-DT, UBLCP1, UBN2, UBOX5, UBP1, UBQLN1, UBQLN1-AS1,
UBQLN2, UBQLN4, UBR1, UBR2, UBR4, UBTF, UBXN1, UBXN2A, UBXN7, UCHL5, UCK1, UCK2, UCKL1, UCP2, UEVLD, UFD1, UFSP2, UGCG, UGDH, UGDH-AS1, UGT2B10, UGT2B11, UGT2B15, UGT2B26P, UGT2B28,
UGT2B4, UGT2B7, UHMK1, UHRF2, ULK2, UMODL1, UMPS, UNC13A, UNC45A, UNC50, UNC5A, UNC79, UNC93B1, UNK, UPF1, UPF3B, UQCC2, UQCC3, UQCC4, UQCC5, UQCC6, UQCRB, UQCRB-AS1, UQCRC1, UQCRC2,
UQCRFS1-DT, UQCRH, UQCRQ, URB1, URB2, URGCP, UROD, USE1, USO1, USP1, USP10, USP12, USP13, USP14, USP15, USP16, USP17L24, USP18, USP22, USP24, USP25, USP3, USP30, USP36, USP37,
USP39, USP4, USP40, USP42, USP47, USP48, USP5, USP54, USP8, USPL1, UTP11, UTP14A, UTP15, UTP18, UTP23, UTP25, UTP3, UTRN, UVSSA, UXS1, VAMP3, VAMP4, VAMP7, VAMP8, VAPA,
VAPB, VARS2, VASP, VCP, VCPIP1, VCPKMT, VDAC3, VEPH1, VEZT, VGLL4, VILL, VIM, VIM-AS1, VIPR1, VIRMA, VIRMA-DT, VLDLR-AS1, VMA12, VMP1, VNN2, VPS11, VPS13A, VPS13B, VPS13B-DT, VPS13C,
VPS13D, VPS25, VPS26A, VPS26B, VPS26C, VPS28, VPS29, VPS33A, VPS33B, VPS33B-DT, VPS36, VPS37D, VPS39, VPS41, VPS45, VPS4B, VPS50, VPS51, VPS52, VPS53, VPS72, VPS8, VRK1, VRK2, VRK3,
VRTN, VSIG10, VSTM2L, VSTM5, VTA1, VTRNA1-1, VWA2, VWA8, VWA8-AS1, VWC2L, WAC, WAPL, WAPL-DT, WARS1, WASF1, WASHC3, WASHC4, WASHC5, WASL, WASL-DT, WBP2, WBP4, WDFY1, WDFY2, WDFY3-AS2,
WDFY4, WDHD1, WDPCP, WDR1, WDR11, WDR11-DT, WDR12, WDR17, WDR19, WDR24, WDR25, WDR31, WDR33, WDR36, WDR4, WDR43, WDR44, WDR45B, WDR46, WDR5, WDR53, WDR5B, WDR5B-DT, WDR62, WDR7,
WDR70, WDR74, WDR75, WDR76, WDR77, WDR81, WDR82, WDR83, WDR83OS, WDR87, WDR89, WDR93, WDTC1, WEE2-AS1, WFDC3, WIF1, WIPF2, WIPI2, WIZ, WNK1, WNT10A, WNT11, WNT5A, WNT5B, WRAP53,
WRNIP1, WTAP, WTIP, WWC1, WWC3, WWOX, WWP1, XAB2, XKR9, XNDC1N, XPA, XPNPEP1, XPNPEP3, XPO4, XPO5, XPO7, XPOT, XPOTP1, XRCC1, XRCC2, XRCC5, XRN1, XRRA1, XTBD1, XYLB,
YAF2, YAP1, YAP1-DT, YARS1, YARS2, YBEY, YBX3, YDJC, YEATS4, YES1, YIPF3, YIPF5, YIPF6, YJU2, YKT6, YLPM1, YME1L1, YPEL5, YTHDC1, YTHDF1, YTHDF2, YTHDF3, YWHAB, YWHAE, YWHAG,
YWHAZ, YY1AP1, Y_RNA, Z82244.2, Z98752.4, Z99572.1, ZBED11, ZBED3, ZBED3-AS1, ZBED4, ZBED5, ZBED5-AS1, ZBED6, ZBED8, ZBED8L, ZBTB10, ZBTB14, ZBTB16, ZBTB17, ZBTB18, ZBTB20, ZBTB21, ZBTB24, ZBTB26, ZBTB35,
ZBTB37, ZBTB39, ZBTB4, ZBTB40, ZBTB41, ZBTB42, ZBTB43, ZBTB45, ZBTB7B, ZC3H10, ZC3H11A, ZC3H12C, ZC3H13, ZC3H14, ZC3H15, ZC3H3, ZC3H4, ZC3H7A, ZC3HAV1, ZC3HC1, ZCCHC10, ZCCHC14, ZCCHC2, ZCCHC4, ZCCHC7,
ZCCHC8, ZCRB1, ZCWPW1, ZCWPW2, ZDHHC1, ZDHHC13, ZDHHC16, ZDHHC17, ZDHHC21, ZDHHC24, ZDHHC3, ZDHHC5, ZEB2, ZER1, ZFAND1, ZFAND6, ZFAS1, ZFAT, ZFHX4, ZFHX4-AS1, ZFP1, ZFP14, ZFP30, ZFP37, ZFP62,
ZFP69B, ZFP82, ZFP91, ZFPL1, ZFPM2, ZFTA, ZFTRAF1, ZFYVE16, ZFYVE19, ZFYVE26, ZFYVE28, ZGPAT, ZGRF1, ZHX1, ZHX1-C8orf76, ZIC2, ZKSCAN2, ZKSCAN3, ZKSCAN4, ZKSCAN5, ZKSCAN8, ZMAT2, ZMAT3, ZMIZ1, ZMIZ1-AS1,
ZMPSTE24, ZMYM1, ZMYM3, ZMYM4, ZMYM5, ZMYM6, ZMYND12, ZMYND19, ZMYND8, ZNF10, ZNF106, ZNF107, ZNF112, ZNF114, ZNF12, ZNF133, ZNF134, ZNF135, ZNF140, ZNF141, ZNF143, ZNF143-AS1, ZNF146, ZNF148, ZNF155,
ZNF16, ZNF165, ZNF169, ZNF17, ZNF175, ZNF18, ZNF180, ZNF181, ZNF182, ZNF184, ZNF185, ZNF189, ZNF2, ZNF200, ZNF202, ZNF207, ZNF211, ZNF212, ZNF213, ZNF213-AS1, ZNF217, ZNF219, ZNF22-AS1, ZNF221, ZNF222,
ZNF223, ZNF224, ZNF225, ZNF225-AS1, ZNF226, ZNF227, ZNF229, ZNF23, ZNF230, ZNF230-DT, ZNF232, ZNF232-AS1, ZNF233, ZNF234, ZNF235, ZNF236-DT, ZNF24, ZNF248, ZNF25, ZNF25-DT, ZNF256, ZNF26, ZNF260, ZNF263, ZNF264,
ZNF268, ZNF271P, ZNF274, ZNF277, ZNF280D, ZNF281, ZNF282, ZNF283, ZNF284, ZNF285, ZNF286A, ZNF286B, ZNF287, ZNF292, ZNF3, ZNF302, ZNF304, ZNF317, ZNF326, ZNF329, ZNF331, ZNF333, ZNF335, ZNF337, ZNF337-AS1,
ZNF33A, ZNF33B, ZNF341-AS1, ZNF345, ZNF350, ZNF354A, ZNF354B, ZNF354C, ZNF37A, ZNF37BP, ZNF382, ZNF383, ZNF384, ZNF391, ZNF394, ZNF395, ZNF397, ZNF398, ZNF407, ZNF407-AS1, ZNF408, ZNF410, ZNF416, ZNF417, ZNF419,
ZNF420, ZNF425, ZNF426, ZNF426-DT, ZNF432, ZNF433, ZNF433-AS1, ZNF440, ZNF442, ZNF444, ZNF445, ZNF449, ZNF45, ZNF451, ZNF460, ZNF460-AS1, ZNF461, ZNF470, ZNF470-DT, ZNF473, ZNF48, ZNF487, ZNF500, ZNF501, ZNF502,
ZNF510, ZNF512B, ZNF513, ZNF514, ZNF518A, ZNF521, ZNF524, ZNF527, ZNF528, ZNF528-AS1, ZNF529, ZNF529-AS1, ZNF540, ZNF542P, ZNF543, ZNF544, ZNF546, ZNF547, ZNF548, ZNF550, ZNF551, ZNF554, ZNF565, ZNF566, ZNF566-AS1,
ZNF567, ZNF568, ZNF569, ZNF57, ZNF570, ZNF571, ZNF573, ZNF575, ZNF576, ZNF579, ZNF580, ZNF581, ZNF582, ZNF582-DT, ZNF583, ZNF584, ZNF585B, ZNF586, ZNF587B, ZNF589, ZNF592, ZNF599, ZNF605, ZNF606, ZNF606-AS1,
ZNF608, ZNF609, ZNF613, ZNF614, ZNF616, ZNF620, ZNF621, ZNF623, ZNF624, ZNF625, ZNF627, ZNF628, ZNF639, ZNF641, ZNF644, ZNF646, ZNF649, ZNF652, ZNF652-AS1, ZNF658, ZNF667, ZNF667-AS1, ZNF668, ZNF671, ZNF674,
ZNF674-AS1, ZNF677, ZNF680, ZNF684, ZNF687, ZNF687-AS1, ZNF692, ZNF692-DT, ZNF696, ZNF697, ZNF700, ZNF701, ZNF704, ZNF71, ZNF721, ZNF736, ZNF740, ZNF746, ZNF747, ZNF747-DT, ZNF749, ZNF75A, ZNF75D, ZNF76, ZNF764,
ZNF766, ZNF767P, ZNF770, ZNF773, ZNF775, ZNF780A, ZNF781, ZNF782, ZNF783, ZNF786, ZNF787, ZNF79, ZNF790, ZNF793, ZNF793-AS1, ZNF799, ZNF8, ZNF8-ERVK3-1, ZNF800, ZNF804B, ZNF805, ZNF808, ZNF813, ZNF827, ZNF829,
ZNF830, ZNF835, ZNF839, ZNF84, ZNF84-DT, ZNF850, ZNF850-DT, ZNF852, ZNF860, ZNF862, ZNF865, ZNF875, ZNF879, ZNF880, ZNF891, ZNF892, ZNFX1, ZNG1E, ZNHIT1, ZNHIT2, ZNHIT3, ZNHIT6, ZNRD2, ZNRF1, ZNRF3,
ZRANB2, ZRANB2-DT, ZSCAN16, ZSCAN16-AS1, ZSCAN21, ZSCAN22, ZSCAN23, ZSCAN25, ZSCAN30, ZSCAN5A, ZSCAN5A-AS1, ZSCAN9, ZSWIM7, ZSWIM9, ZUP1, ZW10, ZWILCH, ZXDC, ZYX, ZZEF1

Factor: PIAS1 (protein inhibitor of activated STAT 1)
